toxin metabolic process
Canis lupus familiaris, Gene Ontology annotations

The chemical reactions and pathways involving a toxin, a poisonous compound (typically a protein) that is produced by cells or organisms and that can cause disease when introduced into the body or tissues of an organism.

Identifier: GO:0009404
Synonyms: toxin metabolism
Parent terms: is a secondary metabolic process
Child terms with annotated genes: toxin biosynthetic process (1); toxin catabolic process (1); mycotoxin metabolic process (2)
Aspect: biological process
Evidence codes: IBA biological aspect of ancestor; IEA electronic annotation

Genes annotated directly (5):
- ARL1 (ADP ribosylation factor like GTPase 1): involved in, IEA
- CYP1A1 (cytochrome P450 family 1 subfamily A member 1): involved in, IBA
- CYP1A2 (cytochrome P450 family 1 subfamily A member 2): involved in, IBA
- FMO1 (flavin containing dimethylaniline monoxygenase 1): involved in, IEA
- FMO2 (flavin containing dimethylaniline monoxygenase 2): involved in, IEA

Further genes annotated to more specific terms (3):
AKR7L, CYP2W1, LOC610105
